sulfuric ester hydrolase activity (GO:0008484)
Mus musculus, miEAA, GO Annotations indirect mature

microRNAs (17):
mmu-let-7b-5p, mmu-miR-181a-5p, mmu-miR-1962, mmu-miR-26a-5p, mmu-miR-320-3p, mmu-miR-329-3p, mmu-miR-340-5p, mmu-miR-362-3p, mmu-miR-425-5p, mmu-miR-466f-3p, mmu-miR-466i-3p, mmu-miR-466m-3p, mmu-miR-466o-3p, mmu-miR-485-5p, mmu-miR-539-5p, mmu-miR-706, mmu-miR-7b-5p
